AlphaE beta7 integrin cell surface interactions
Mus musculus, NCI-Nature Pathway Interaction Database, Enrichment Map gene sets

Note: members projected from human orthologs

Genes (3):
- Itgb7 (integrin beta 7)
- Itgae (integrin alpha E, epithelial-associated)
- Cdh1 (cadherin 1)
